Organism: Homo sapiens
Source: Alliance of Genome Resources disease annotations
Evidence codes: IAGP association of genotype and phenotype; IEP expression pattern

Associated genes (2):
- SERPINE1 (serpin family E member 1): implicated, IAGP PMID:25656775
- VEGFA (vascular endothelial growth factor A): marker, IEP PMID:15770733

Disease: ischemic colitis
A colitis caused_by inadequate blood supply to the colon.
Identifier: DOID:0060181
Parent terms: is a colitis; is a vascular disease
